Gene set: cellular metal ion homeostasis (GO:0006875)
Species: Caenorhabditis elegans
Database: WormEnrichr library Coexpression Predicted GO Biological Process 2018
Set type: genes predicted for the term from their co-expression with genes already linked to it

Genes (149):
- aat-5 (Amino Acid Transporter)
- abt-2 (ABC transporter domain-containing protein)
- abts-3 (Bicarbonate transporter-like transmembrane domain-containing protein)
- AC3.5 (Aminopeptidase;Aminopeptidase-like protein AC3.5)
- ace-2 (Carboxylic ester hydrolase)
- acy-3 (adenylate cyclase)
- adt-2 (A disintegrin and metalloproteinase with thrombospondin motifs adt-2;Peptidase M12B domain-containing protein)
- aldo-1 (Fructose-bisphosphate aldolase 1)
- aman-3 (Alpha-mannosidase)
- avr-15 (Ig-like domain-containing protein;Neurotransmitter-gated ion-channel transmembrane domain-containing protein)
- B0303.11 (Solute carrier family 12 protein B0303.11)
- bar-1 (Beta-catenin/armadillo-related protein 1)
- bcat-1 (Branched-chain-amino-acid aminotransferase, cytosolic)
- C04E12.4 (PAW domain-containing protein)
- C14H10.3 (Pyridoxal-dependent decarboxylase domain-containing protein 1)
- C18B2.5 (G domain-containing protein)
- camt-1 (Calmodulin-binding transcription activator homolog 1)
- catp-7 (Cation-transporting ATPase)
- ceh-18 (Homeobox protein ceh-18;POU domain protein)
- cpna-1 (Copine family protein 1)
- csq-1 (Calsequestrin)
- ctsa-2 (Carboxypeptidase)
- ctsa-3.1 (Serine carboxypeptidase ctsa-3.1)
- deb-1 (Vinculin)
- dgk-1 (Diacylglycerol kinase)
- dhcr-24 (Delta(24)-sterol reductase;Delta(24)-sterol reductase homolog dhcr-24)
- dkf-2 (Serine/threonine-protein kinase dkf-2)
- dlk-1 (Mitogen-activated protein kinase kinase kinase dlk-1)
- dyn-1 (Dynamin)
- eat-6 (Sodium/potassium-transporting ATPase subunit alpha)
- eelo-2 (Peptidase M3A/M3B catalytic domain-containing protein)
- egl-10 (Regulator of G-protein signaling egl-10)
- egl-19 (Voltage-dependent L-type calcium channel subunit alpha)
- egl-4 (cGMP-dependent protein kinase;cGMP-dependent protein kinase egl-4)
- egl-8 (1-phosphatidylinositol 4,5-bisphosphate phosphodiesterase;1-phosphatidylinositol 4,5-bisphosphate phosphodiesterase beta egl-8;Phosphoinositide phospholipase C)
- epg-5 (Ectopic P granules protein 5)
- eps-8 (SAM domain-containing protein;SH3 domain-containing protein)
- erm-1 (Moesin/ezrin/radixin homolog 1)
- F21D12.3 (Amino acid transporter transmembrane domain-containing protein)
- fbl-1 (Fibulin-1)
- gap-1 (C2 domain-containing protein;GTPase Activating Protein family;Ras GTPase-activating protein gap-1)
- gbb-1 (G-protein coupled receptors family 3 profile domain-containing protein;Gamma-aminobutyric acid type B receptor subunit 1)
- gck-3 (Germinal center kinase 3)
- gcy-12 (Receptor-type guanylate cyclase gcy-12)
- gcy-28 (Receptor-type guanylate cyclase gcy-28)
- glo-4 (X-linked retinitis pigmentosa GTPase regulator homolog)
- gon-1 (A disintegrin and metalloproteinase with thrombospondin motifs gon-1;Peptidase M12B domain-containing protein)
- gon-2 (LSDAT_euk domain-containing protein;Transient receptor potential channel)
- got-1.2 (Aspartate aminotransferase, cytoplasmic)
- gpcp-1 (Putative glycerophosphocholine phosphodiesterase GPCPD1 homolog 1)
- grk-2 (G protein-coupled receptor kinase 2)
- gtl-1 (TRPM SLOG domain-containing protein)
- haf-4 (ABC-type antigen peptide transporter)
- haf-9 (ABC-type antigen peptide transporter)
- hda-4 (Histone deacetylase 4)
- hif-1 (Hypoxia-inducible factor 1;PAS domain-containing protein)
- him-4 (EGF-like domain-containing protein;Ig-like domain-containing protein)
- ida-1 (Receptor-type tyrosine-protein phosphatase-like ida-1)
- inx-16 (Innexin-16)
- itr-1 (Inositol 1,4,5-trisphosphate receptor itr-1)
- jph-1 (Junctophilin-1)
- K02F3.2 (putative calcium-binding mitochondrial carrier K02F3.2)
- kcc-1 (K+/Cl-Cotransporter;Solute carrier family 12 member 6)
- kcc-2 (K+/Cl-Cotransporter)
- kin-1 (cAMP-dependent protein kinase catalytic subunit)
- kin-2 (cAMP-dependent protein kinase regulatory subunit)
- klf-1 (Kruppel-like factor 1)
- let-805 (Fibronectin type-III domain-containing protein;SHOCT domain-containing protein)
- lev-11 (Levamisole resistant protein 11;Tropomyosin;Tropomyosin isoforms a/b/d/f;Tropomyosin isoforms c/e)
- lgc-50 (Ligand-gated ion channel 50)
- lin-14 (Protein lin-14)
- madf-9 (MADF domain-containing protein)
- mans-2 (Mannosyl-oligosaccharide 1,2-alpha-mannosidase mans-2)
- mbl-1 (Muscleblind-like protein)
- mca-3 (Calcium-transporting ATPase)
- mef-2 (MEF2 transcription factor homolog)
- mgl-2 (G-protein coupled receptors family 3 profile domain-containing protein)
- mlc-1 (Myosin regulatory light chain 1)
- mlt-7 (Peroxidase mlt-7 light chain)
- mrp-1 (ABC-type glutathione-S-conjugate transporter)
- mrp-2 (ABC-type glutathione-S-conjugate transporter)
- myo-1 (Myosin-1)
- ncr-1 (NPC intracellular cholesterol transporter 1 homolog 1)
- nep-2 (Neprilysin-2)
- nhl-1 (RING finger protein nhl-1;RING-type domain-containing protein)
- nhx-8 (Sodium/hydrogen exchanger)
- nkb-1 (Sodium/potassium-transporting ATPase subunit beta-1)
- nkb-3 (Sodium/potassium-transporting ATPase subunit beta;putative sodium/potassium-transporting ATPase subunit beta-3)
- par-1 (Serine/threonine-protein kinase par-1)
- pat-12 (Protein pat-12)
- pcp-1 (Putative serine protease pcp-1)
- pcp-3 (Peptidase S28)
- pde-4 (Phosphodiesterase;putative 3',5'-cyclic-AMP phosphodiesterase pde-4)
- pde-6 (Phosphodiesterase;putative 3',5'-cyclic phosphodiesterase pde-6)
- pept-1 (Peptide transporter family 1)
- pept-3 (Peptide transporter 3)
- pgp-10 (P-GlycoProtein related)
- pgp-3 (Multidrug resistance protein pgp-3)
- plc-1 (1-phosphatidylinositol 4,5-bisphosphate phosphodiesterase epsilon-1;Phosphoinositide phospholipase C)
- pod-2 (acetyl-CoA carboxylase;biotin carboxylase)
- prdh-1 (Proline dehydrogenase 1, mitochondrial)
- qui-1 (Protein qui-1)
- R07E3.1 (Papain family cysteine protease;Pept_C1 domain-containing protein)
- rbc-1 (RAVE complex protein Rav1 C-terminal domain-containing protein)
- rig-6 (Contactin rig-6)
- saeg-1 (Suppressor of activated egl-4 protein 1)
- slo-2 (RCK N-terminal domain-containing protein)
- sma-10 (Leucine-rich repeats and immunoglobulin-like domains protein sma-10)
- smp-2 (Sema domain-containing protein)
- snf-3 (Sodium- and chloride-dependent betaine transporter)
- strt-10 (START domain-containing protein 10)
- T16G12.1 (Putative aminopeptidase-2)
- tank-1 (Poly)
- tat-2 (Phospholipid-transporting ATPase)
- tax-6 (Serine/threonine-protein phosphatase 2B catalytic subunit)
- tbc-14 (TBC1 domain family member 15)
- tbc-17 (CRC domain-containing protein;Rab-GAP TBC domain-containing protein)
- tmc-1 (Transmembrane channel-like protein 1)
- tom-1 (Lethal giant larvae homologue 2 domain-containing protein;V-SNARE coiled-coil homology domain-containing protein)
- tpa-1 (Protein kinase C-like 1)
- trak-1 (HAP1 N-terminal domain-containing protein)
- tub-2 (Tubby C-terminal domain-containing protein)
- twk-8 (Potassium channel domain-containing protein)
- unc-103 (Cyclic nucleotide-binding domain-containing protein;Potassium voltage-gated channel unc-103)
- unc-104 (Kinesin-like protein unc-104)
- unc-116 (Kinesin heavy chain)
- unc-13 (Phorbol ester/diacylglycerol-binding protein unc-13;Protein kinase C)
- unc-16 (JNK-interacting protein)
- unc-2 (Voltage-dependent calcium channel type A subunit alpha-1)
- unc-22 (Twitchin;non-specific serine/threonine protein kinase)
- unc-36 (Voltage-dependent calcium channel unc-36)
- unc-49 (Gamma-aminobutyric acid receptor subunit beta;Neur_chan_memb domain-containing protein;Neurotransmitter-gated ion-channel ligand-binding domain-containing protein;Neurotransmitter-gated ion-channel transmembrane domain-containing protein;uncharacterized protein)
- unc-53 (Adapter protein unc-53;Calponin-homology (CH) domain-containing protein)
- unc-54 (Myosin-4)
- unc-68 (Ryanodine receptor)
- unc-7 (Innexin;Innexin unc-7)
- unc-79 (Uncoordinated protein 79)
- unc-82 (Protein kinase domain-containing protein)
- unc-9 (Innexin;Innexin unc-9)
- uso-1 (Uso1_p115_head domain-containing protein)
- vab-19 (ANK_REP_REGION domain-containing protein)
- vha-16 (V-type proton ATPase subunit)
- vha-5 (V-type proton ATPase 116 kDa subunit a 2)
- vha-6 (V-type proton ATPase 116 kDa subunit a 3)
- Y16B4A.2 (Carboxypeptidase)
- Y32F6A.4 (Amino acid transporter transmembrane domain-containing protein)
- Y47G6A.5 (Tyrosine-protein kinase)
- Y70G10A.3 (Solute carrier organic anion transporter family member)
- Y92H12A.2 (E3 ubiquitin-protein ligase;HECT-type E3 ubiquitin transferase)
